Organism: Homo sapiens
Source: Harmonizome dataset CellMarker Gene-Cell Type Associations
Set type: cell type
Association: gene-cell type associations by data aggregation
Measurement: association by data aggregation

Genes (70):
- KRT19 (keratin 19)
- JAG1 (jagged canonical Notch ligand 1)
- THSD1 (thrombospondin type 1 domain containing 1)
- EDNRA (endothelin receptor type A)
- PRDM1 (PR/SET domain 1)
- CAMK1D (calcium/calmodulin dependent protein kinase ID)
- CD36 (CD36 molecule (CD36 blood group))
- STAT2 (signal transducer and activator of transcription 2)
- PDCD1 (programmed cell death 1)
- FAM177A1 (family with sequence similarity 177 member A1)
- B3GNT2 (UDP-GlcNAc:betaGal beta-1,3-N-acetylglucosaminyltransferase 2)
- KRT18 (keratin 18)
- KLRF1 (killer cell lectin like receptor F1)
- CPNE1 (copine 1)
- ARHGAP21 (Rho GTPase activating protein 21)
- BRCA2 (BRCA2 DNA repair associated)
- MKI67 (marker of proliferation Ki-67)
- DOCK9 (dedicator of cytokinesis 9)
- PIP (prolactin induced protein)
- SELP (selectin P)
- GATA3 (GATA binding protein 3)
- RSPO3 (R-spondin 3)
- CHST15 (carbohydrate sulfotransferase 15)
- CYP3A7 (cytochrome P450 family 3 subfamily A member 7)
- CRYBB2 (crystallin beta B2)
- TPST2 (tyrosylprotein sulfotransferase 2)
- C1GALT1C1 (C1GALT1 specific chaperone 1)
- ERBB2 (erb-b2 receptor tyrosine kinase 2)
- NKX2-1 (NK2 homeobox 1)
- AKR1A1 (aldo-keto reductase family 1 member A1)
- RIC8A (RIC8 guanine nucleotide exchange factor A)
- IL3RA (interleukin 3 receptor subunit alpha)
- TLL1 (tolloid like 1)
- JAK1 (Janus kinase 1)
- EREG (epiregulin)
- CTNNA1 (catenin alpha 1)
- ENG (endoglin)
- STOM (stomatin)
- VIM (vimentin)
- NOTCH1 (notch receptor 1)
- KRT8 (keratin 8)
- KIN (Kin17 DNA and RNA binding protein)
- CYP3A5 (cytochrome P450 family 3 subfamily A member 5)
- RNMT (RNA guanine-7 methyltransferase)
- ALPI (alkaline phosphatase, intestinal)
- GNA13 (G protein subunit alpha 13)
- CDH5 (cadherin 5)
- BCAT2 (branched chain amino acid transaminase 2)
- ISG15 (ISG15 ubiquitin like modifier)
- VCAM1 (vascular cell adhesion molecule 1)
- ITK (IL2 inducible T cell kinase)
- IRF9 (interferon regulatory factor 9)
- SULF2 (sulfatase 2)
- TRPS1 (transcriptional repressor GATA binding 1)
- CDH1 (cadherin 1)
- ISLR2 (immunoglobulin superfamily containing leucine rich repeat 2)
- OAS1 (2'-5'-oligoadenylate synthetase 1)
- ESR1 (estrogen receptor 1)
- GOLM1 (golgi membrane protein 1)
- SEMA6A (semaphorin 6A)
- KRT7 (keratin 7)
- SELE (selectin E)
- BRCA1 (BRCA1 DNA repair associated)
- TMPRSS11D (transmembrane serine protease 11D)
- EPCAM (epithelial cell adhesion molecule)
- ADH1B (alcohol dehydrogenase 1B (class I), beta polypeptide)
- STAT1 (signal transducer and activator of transcription 1)
- CYP3A4 (cytochrome P450 family 3 subfamily A member 4)
- TNS2 (tensin 2)
- PSD (pleckstrin and Sec7 domain containing)

Gene set: Cancer cell_Breast_Human
Cancer cell cell from Breast tissue from Human (CL_0001064) (CellMarker)
